Organism: Rattus norvegicus
Source: Rat Genome Database, Mammalian Phenotype annotations

Genes whose perturbation gives this phenotype (1):
- Tmem67 (transmembrane protein 67): PMID:30705305

Phenotype: abnormal head size
anomaly in the average size of the portion of the body containing the brain and organs of sight, hearing, taste, and smell
Identifier: MP:0011496
Parent terms: is a abnormal head morphology
